Gene set: IL10 anti inflammatory signaling
Species: Homo sapiens
Database: Harmonizome dataset WikiPathways Pathways 2024
Link: https://www.wikipathways.org/pathways/WP4495.html
Set type: pathway
Association: protein-pathway associations from curated pathways
Measurement: association by literature curation

Genes (12):
- BLVRA (biliverdin reductase A)
- BLVRB (biliverdin reductase B)
- HMOX1 (heme oxygenase 1)
- IL10 (interleukin 10)
- IL10RA (interleukin 10 receptor subunit alpha)
- IL10RB (interleukin 10 receptor subunit beta)
- IL1A (interleukin 1 alpha)
- IL6 (interleukin 6)
- JAK1 (Janus kinase 1)
- STAT1 (signal transducer and activator of transcription 1)
- STAT2 (signal transducer and activator of transcription 2)
- STAT3 (signal transducer and activator of transcription 3)
